# melanocortin

Organism: Homo sapiens
Source: Harmonizome dataset GeneRIF Biological Term Annotations
Set type: biological term
Association: gene-biological term associations from literature-supported statements describing functions of genes
Measurement: association by literature curation

Genes (18):
AGRP, ARRB1, ARRB2, FTO, GHSR, LEPR, MC1R, MC2R, MC3R, MC4R, MC5R, MGRN1, MRAP, MRAP2, POMC, SIM1, TP53, TUBB3
